neutrophil activation
Homo sapiens, Harmonizome dataset GO Biological Process Annotations 2025

The change in morphology and behavior of a neutrophil resulting from exposure to a cytokine, chemokine, cellular ligand, or soluble factor. (Gene Ontology, GO_0042119)

Link: http://amigo.geneontology.org/amigo/term/GO:0042119
Set type: biological process
Association: gene-biological process associations from curated gene annotations
Measurement: association by literature curation

Genes (20):
- IL15 (interleukin 15)
- FCAR (Fc alpha receptor)
- TYROBP (transmembrane immune signaling adaptor TYROBP)
- SYK (spleen associated tyrosine kinase)
- KMT2E (lysine methyltransferase 2E (inactive))
- DNASE1L3 (deoxyribonuclease 1L3)
- DNASE1 (deoxyribonuclease 1)
- CXCR2 (C-X-C motif chemokine receptor 2)
- CHAMP1 (chromosome alignment maintaining phosphoprotein 1)
- PREX1 (phosphatidylinositol-3,4,5-trisphosphate dependent Rac exchange factor 1)
- AIFM2 (AIF family member 2, ferroptosis suppressor)
- CXCL8 (C-X-C motif chemokine ligand 8)
- ANXA1 (annexin A1)
- CCL5 (C-C motif chemokine ligand 5)
- LILRA2 (leukocyte immunoglobulin like receptor A2)
- FCER1G (Fc epsilon receptor Ig)
- CXCL6 (C-X-C motif chemokine ligand 6)
- PRKCD (protein kinase C delta)
- F2RL1 (F2R like trypsin receptor 1)
- CTSG (cathepsin G)
